# RNA processing variant WBPhenotype:0000028

Organism: Caenorhabditis elegans
Source: WormEnrichr library Phenotypes WormBase 2018
Set type: genes associated with a phenotype

Genes (13):
cids-1, xrn-2, adr-2, rpoa-2, pos-1, pro-2, tut-1, rde-8, rbd-1, rsp-6, rde-3, exos-9, cids-2
